glycine dehydrogenase (decarboxylating) activity
Pseudomonas aeruginosa PAO1, Gene Ontology annotations

Catalysis of the reaction: N(6)-[(R)-lipoyl]-L-lysyl-[glycine-cleavage complex H protein] + glycine + H+ = N(6)-[(R)-S(8)-aminomethyldihydrolipoyl]-L-lysyl-[glycine-cleavage complex H protein] + CO2.

Identifier: GO:0004375
Parent terms: is a oxidoreductase activity, acting on the CH-NH2 group of donors, disulfide as acceptor
Aspect: molecular function
Evidence codes: IBA biological aspect of ancestor; IEA electronic annotation

Genes annotated directly (2):
- gcvP1 (glycine dehydrogenase): enables, IEA; IBA
- gcvP2 (glycine dehydrogenase): enables, IEA; IBA
